Organism: Homo sapiens
Source: singleCellBase
Tissue: Cerebrospinal fluid

Markers, PMID 31937773 (3):
CD74 CD79A IGH

Markers, PMID 31937773 (3):
CD74, CD79A, IGH

Markers, PMID 31937773 (3):
CD74, CD79A, IGH

Markers, PMID 32859762 (4):
- CD79B (CD79b molecule)
- CD79A (CD79a molecule)
- CD19 (CD19 molecule)
- MS4A1 (membrane spanning 4-domains A1)

Cell type: B cells, Cerebrospinal fluid
Papers: Integrated single cell analysis of blood and cerebrospinal fluid leukocytes in multiple sclerosis | A pathogenic and clonally expanded B cell transcriptome in active multiple sclerosis
